Organism: Homo sapiens
Source: Harmonizome dataset GeneSigDB Published Gene Signatures
Set type: PubMedID
Association: gene-PubMedID associations by PubMedID of publication reporting gene signature
Measurement: association by data aggregation

Genes (27):
CYP1A2, ABCB1, CYP2A6, CYP2E1, SULT2A1, SULT2B1, GSTP1, LPO, CYP2B6, NAT1, FMO1, GSTM3, FMO5, EPHX1, GSTT1, CYP1A1, CYP3A4, ABCC11, NQO1, UGT1A1, COMT, CYP2C9, GSTM1, ABCC1, CYP2D6,
SULT1A1, CYP1B1

Gene set: 15084249-Table2
Study: PMID:15084249
Link: http://genesigdb.org/genesigdb/signaturedetail.jsp?signatureId=15084249-Table2
